rno-miR-15b
Rattus norvegicus, miRecords validated targets

Validated targets (2):
- Arl2 (ARF like GTPase 2): PMID 20007690
- Bcl2 (BCL2, apoptosis regulator): PMID 19232449
